GO term: phosphatidylserine metabolic process
Species: Candida albicans SC5314
Database: Gene Ontology annotations
Description: The chemical reactions and pathways involving phosphatidylserines, any of a class of glycerophospholipids in which the phosphatidyl group is esterified to the hydroxyl group of L-serine. They are important constituents of cell membranes.
Identifier: GO:0006658
Synonyms: phosphatidylserine metabolism
Parent terms: is a modified amino acid metabolic process; is a glycerophospholipid metabolic process
Child terms with annotated genes: phosphatidylserine biosynthetic process (3); phosphatidylserine catabolic process (1)
Aspect: biological process
Evidence codes: IEA electronic annotation

Genes annotated directly (1):
- CHO1 (CDP-diacylglycerol-serine O-phosphatidyltransferase): acts upstream of or within, IEA

Further genes annotated to more specific terms (3):
ATG15 PSD1 PSD2
